Organism: Homo sapiens
Source: ChEA3 tissue library, heart
Content: genes co-expressed with the factor in samples of this tissue

Co-expressed genes (300):
ZNF559-ZNF177, ZNF225, NSUN6, DENND6A, ZNF717, STX17, NAALADL2, MACROD2, BCLAF3, ZNF569, RP11-1023L17.1, PRELID2, P2RX7, CREB1, PEX1, TTC21B, LILRB4, C21orf91, IFT38, EML6, CTD-2554C21.2, RASGEF1B, INO80D, FAM47E, ZNF790,
MCM9, ULK4, OBI1, DPY19L4, GANC, FOXP2, EFCAB3, LINC01347, TAOK1, CCDC18, CCDC146, RP11-98J23.2, ACVR2A, RP5-1021I20.4, ZNF442, ABRAXAS1, ZBTB35, LRRC37A15P, SUZ12P1, DNAI4, DIRC3, RP3-449O17.1, WRN, METTL15, TULP4,
LRRC7, RAD52, ZNF283, BEND7, SMIM8, ZNF44, SUGT1, CCDC171, PRR4, GPATCH2L, TCTN2, CCDC148, SETMAR, SPATA17, SMAD1, KIF27, RP11-252A24.2, APIP, DUOX1, NCKAP1L, PARG, RP11-568K15.1, FAR2, ORC3, ZNF154,
THAP9, HSD17B2, MTERF1, RP11-226E21.4, TMEM62, CFAP70, POLR1HASP, TTC5, SLC25A16, CEP152, PTPN7, ZNF529, USH2A, WDR70, PUS7L, RP11-646I6.3, DISC1, RCAN3, AKAP13, SLC13A4, CAPS2, CD96, ZNF518A, ZSCAN20, ALG14,
HLA-L, RP11-308D16.2, TMEM144, EPC1, ZNF793, SYT16, ZNF133, ZNF273, MCPH1, CCDC181, ALG10, STXBP4, MARK1, SLC6A12, ZNF845, CA5B, ZNF778, ROCK1, ZNF140, USP3, ZNF546, EDRF1, GUSBP1, C14orf93, ZNF829,
HAUS2, ZNF780A, TPH2, ERCC8, CATSPERB, DYNAP, HYCC2, WDR89, SNX18P3, FLACC1, PARGP1, ZNF410, CR1, TPTE2P2, ZNF718, FXYD6-FXYD2, KRT18P31, GUSBP2, PLB1, ABCB4, UBE2Q2P2, ZNF322, PTPN22, KCNJ13, TANGO6,
RP11-153M7.3, RP5-994D16.11, ZRANB1, ADAP2, ZNF490, ADGRE2, MRPS31P5, GUSBP9, LINC00680, IGFL4, RRN3P1, CC2D2B, LILRA1, ZNF701, UBE2Q2P1, DNM1P46, ZNF736, TPH1, SP140, VDAC1P8, DTWD1, ZNF267, CECR7, ZNF543, LRRC8B,
ANKRD26, LCORL, NAB1, MED6, CERS6, RBKS, GTF2IP7, FAM13A, CDC14A, FCRL3, ZNF23, TMF1, PGPEP1L, CASP8AP2, SMIM26, ZNF433, FAM186A, SULT1C5P, DMXL2, RP11-174O3.3, ZNF549, ENTPD3, ZNF876P, SERHL2, NPHP3-ACAD11,
SMG1P6, ITGA9, FBXO16, SLC24A4, AL365273.1, SPECC1L-ADORA2A, ZNF727, TLCD4-RWDD3, JRK, ADAM20, SLC22A4, KIAA2012, BMS1P1, FAM204A, RP11-815J4.6, GALNT11, ZSCAN5A, DMAC2L, BMS1P2, HDX, PFN1P2, AMZ1, ZNF333, LLNLF-187D8.1, ANKRD20A3P,
AC156455.2, CUL5, KCNB1, ZKSCAN7, FAM153B, ZNF19, IQUB, SLITRK5, CWC15, ARMCX4, ANKRD18A, EFR3B, DET1, TAC4, NKAPP1, NFATC3, BRI3BP, RAB11FIP2, MNAT1, HSPA14, ARHGAP11B, C12orf60, ANO5, MIER3, AC007040.11,
RP11-507M3.1, ANKRD18EP, POT1, RP11-18B3.2, ZNF420, CSPG4P11, ZNF550, TMEM26, ZNF816, LMLN, SSTR2, ELOA, KIAA1614, CCDC197, C1QTNF3-AMACR, CSNK1G1, FGGY, SCIMP, MCTP2, ZFAT, LRRC77P, HYDIN, CCDC150P1, AP000769.1, SSPN,
NBPF1, CDKL5, SLX4, TIMM23B, BMS1P17, RNF2, RP11-195F19.5, PHB1P12, PRKG1, RPL23AP32, RP11-23J9.7, PKD2L2, CCDC180, AC002429.5, CIBAR1, NUDT3, SDHAP1, CNTN4, EFCAB13, IFT70B, INSL6, ARMH4, SLC71A3P, NSUN3, EIF4ENIF1

Transcription factor: ZNF573 (zinc finger protein 573)
